Organism: Homo sapiens
Source: Harmonizome dataset Pathway Commons Protein-Protein Interactions
Set type: interacting protein
Association: protein-protein associations from low-throughput or high-throughput protein-protein interaction data
Measurement: association by data aggregation

Genes (15):
- CD44 (CD44 molecule (IN blood group))
- CDH1 (cadherin 1)
- CDH3 (cadherin 3)
- CLU (clusterin)
- FURIN (furin, paired basic amino acid cleaving enzyme)
- LRP1 (LDL receptor related protein 1)
- LRP1B (LDL receptor related protein 1B)
- LRP2 (LDL receptor related protein 2)
- LRP3 (LDL receptor related protein 3)
- LRP4 (LDL receptor related protein 4)
- LRP5 (LDL receptor related protein 5)
- LRP6 (LDL receptor related protein 6)
- MMP2 (matrix metallopeptidase 2)
- NECTIN1 (nectin cell adhesion molecule 1)
- NRF1 (nuclear respiratory factor 1)

Set: MMP25
matrix metallopeptidase 25. Proteins of the matrix metalloproteinase (MMP) family are involved in the breakdown of extracellular matrix in normal physiological processes, such as embryonic development, reproduction, and tissue remodeling, as well as in disease processes, such as arthritis and metastasis. Most MMPs are secreted as inactive proproteins which are activated when cleaved by extracellular proteinases. However, the protein encoded by this gene is a member of the membrane-type MMP (MT-MMP) subfamily, attached to the plasma membrane via a glycosylphosphatidyl inositol anchor. In response to bacterial infection or inflammation, the encoded protein is thought to inactivate alpha-1 proteinase inhibitor, a major tissue protectant against proteolytic enzymes released by activated neutrophils, facilitating the transendothelial migration of neutrophils to inflammatory sites. The encoded protein may also play a role in tumor invasion and metastasis through activation of MMP2. The gene has previously been referred to as MMP20 but has been renamed MMP25. [provided by RefSeq, Jul 2008] (NCBI Entrez Gene Database, 64386)
Link: http://www.ncbi.nlm.nih.gov/gene/64386
